Organism: Homo sapiens
Source: miEAA, miRTarBase mature

microRNAs (28):
hsa-miR-329-3p hsa-miR-603 hsa-miR-766-3p hsa-miR-6864-3p hsa-miR-8485 hsa-miR-362-3p hsa-miR-661 hsa-miR-196a-3p hsa-miR-939-3p hsa-miR-454-5p hsa-miR-4252 hsa-miR-3664-5p hsa-miR-4797-5p hsa-miR-4793-3p hsa-miR-6510-3p hsa-miR-5586-3p hsa-miR-6720-5p hsa-miR-6849-3p hsa-miR-7703 hsa-miR-508-5p hsa-miR-4522 hsa-miR-1206 hsa-miR-3672 hsa-miR-759 hsa-miR-6512-3p
hsa-miR-873-3p hsa-miR-3941 hsa-miR-4789-3p

microRNA set: FOXL2NB
